# nasopharyngeal disease

Organism: Homo sapiens
Source: Harmonizome dataset DISEASES Text-mining Gene-Disease Association Evidence Scores
Set type: disease
Association: gene-disease associations from automated text-mining of biomedical literature
Measurement: association by text-mining

Genes (83):
SEPTIN3, TKTL2, DPP4, RECK, LARS2, TKTL1, KLRC4, DHRS3, PCSK9, UGT8, GALNT1, GNAT1, MTA1, SV2A, TLE5, PDE5A, IL17RA, PTCH1, TKT, B4GALT1, BMX, GIP, LTF, CYP3A4, SGPL1,
KLRC2, DLC1, PSAT1, GJC1, ZMYND10, APOB, RPS6KA5, DCLRE1C, CD79A, GLP1R, ADAMTS2, THPO, PHGDH, TIAM1, DHODH, EFNB2, RASSF1, KLRC1, SELENBP1, KLRD1, MAP3K5, VEGFC, FOXC1, CDH1, GCG,
CTNND1, LDHB, CABIN1, CARS1, ASS1, CRP, FLT4, INS, ZEB2, IL6R, VEGFA, TUBA1A, IL4R, EPHA2, TNFRSF1B, GOT1, LYVE1, DICER1, EPO, CD34, CREM, GOT2, CD4, HIF1A, REN,
ZEB1, AREG, GRM5, CD58, JAK3, CTLA4, PDLIM7, EDNRB
